# PD230876

Organism: Homo sapiens
Source: Probes & Drugs

Targets (5):
- CASP7 (caspase 7): biochemical pActivity 4.6
- BRCA1 (BRCA1 DNA repair associated): biochemical pActivity 5.6
- HBB (hemoglobin subunit beta): biochemical pActivity 5.3
- CASP1 (caspase 1): biochemical pActivity 4.4
- ALOX15 (arachidonate 15-lipoxygenase): biochemical pActivity 4.6
